Organism: Homo sapiens
Source: Enrichr library Orphanet Augmented 2021
Set type: genes associated with a disease
Resource: http://www.orphadata.org/

Genes (101):
- ABCE1 (ATP binding cassette subfamily E member 1)
- ALKBH8 (alkB homolog 8, tRNA methyltransferase)
- ARMC1 (armadillo repeat containing 1)
- BRIX1 (biogenesis of ribosomes BRX1)
- C5orf34 (chromosome 5 open reading frame 34)
- CARNMT1 (carnosine N-methyltransferase 1)
- CCDC43 (coiled-coil domain containing 43)
- CEBPZ (CCAAT enhancer binding protein zeta)
- CENPQ (centromere protein Q)
- CHAC2 (ChaC glutathione specific gamma-glutamylcyclotransferase 2)
- CIP2A (cellular inhibitor of PP2A)
- COIL (coilin)
- CSE1L (chromosome segregation 1 like)
- DBF4 (DBF4-CDC7 kinase regulatory subunit)
- DCAF13 (DDB1 and CUL4 associated factor 13)
- DDX18 (DEAD-box helicase 18)
- DDX21 (DExD-box helicase 21)
- DHX15 (DEAH-box helicase 15)
- EIF2S1 (eukaryotic translation initiation factor 2 subunit alpha)
- ESF1 (ESF1 nucleolar pre-rRNA processing protein)
- FANCM (FA complementation group M)
- FIGNL1 (fidgetin like 1)
- G2E3 (G2/M-phase specific E3 ubiquitin protein ligase)
- G3BP1 (G3BP stress granule assembly factor 1)
- GFM1 (G elongation factor mitochondrial 1)
- GLMN (glomulin)
- GSTCD (glutathione S-transferase C-terminal domain containing)
- GTF3C3 (general transcription factor IIIC subunit 3)
- GTPBP4 (GTP binding protein 4)
- HAUS6 (HAUS augmin like complex subunit 6)
- HBS1L (HBS1 like translational GTPase)
- HEATR1 (HEAT repeat containing 1)
- INTS13 (integrator complex subunit 13)
- INTS2 (integrator complex subunit 2)
- KIAA1586 (KIAA1586)
- KRR1 (KRR1 small subunit processome component)
- LARP4 (La ribonucleoprotein 4)
- LRRC40 (leucine rich repeat containing 40)
- LTV1 (LTV1 ribosome biogenesis factor)
- MAK16 (MAK16 homolog)
- METAP2 (methionyl aminopeptidase 2)
- MRPL19 (mitochondrial ribosomal protein L19)
- MTBP (MDM2 binding protein)
- MTREX (Mtr4 exosome RNA helicase)
- NAA15 (N-alpha-acetyltransferase 15, NatA auxiliary subunit)
- NAA25 (N-alpha-acetyltransferase 25, NatB auxiliary subunit)
- NAA35 (N-alpha-acetyltransferase 35, NatC auxiliary subunit)
- NCBP1 (nuclear cap binding protein subunit 1)
- NDC1 (NDC1 transmembrane nucleoporin)
- NOC3L (NOC3 like DNA replication regulator)
- NOL10 (nucleolar protein 10)
- NOL11 (nucleolar protein 11)
- NOP58 (NOP58 ribonucleoprotein)
- NPM1 (nucleophosmin 1)
- NUDCD1 (NudC domain containing 1)
- NUP35 (nucleoporin 35)
- NUP54 (nucleoporin 54)
- NUP58 (nucleoporin 58)
- OTUD6B (OTU deubiquitinase 6B)
- POLR1F (RNA polymerase I subunit F)
- PPAT (phosphoribosyl pyrophosphate amidotransferase)
- PRMT3 (protein arginine methyltransferase 3)
- PRPF40A (pre-mRNA processing factor 40A)
- PSMD12 (proteasome 26S subunit, non-ATPase 12)
- PUM3 (pumilio RNA binding family member 3)
- PUS7 (pseudouridine synthase 7)
- RAD54B (RAD54 homolog B)
- RFC3 (replication factor C subunit 3)
- RIOK2 (RIO kinase 2)
- RPE (ribulose-5-phosphate-3-epimerase)
- RRP15 (ribosomal RNA processing 15 homolog)
- SASS6 (SAS-6 centriolar assembly protein)
- SDAD1 (SDA1 domain containing 1)
- SLC25A32 (solute carrier family 25 member 32)
- SMARCAD1 (SNF2 related chromatin remodeling ATPase with DExD box 1)
- SMC2 (structural maintenance of chromosomes 2)
- SOCS4 (suppressor of cytokine signaling 4)
- SRFBP1 (serum response factor binding protein 1)
- SRP72 (signal recognition particle 72)
- SUV39H2 (SUV39H2 histone lysine methyltransferase)
- SYNCRIP (synaptotagmin binding cytoplasmic RNA interacting protein)
- TAF1A (TATA-box binding protein associated factor, RNA polymerase I subunit A)
- TAF1B (TATA-box binding protein associated factor, RNA polymerase I subunit B)
- TAF2 (TATA-box binding protein associated factor 2)
- TFAM (transcription factor A, mitochondrial)
- TIPIN (TIMELESS interacting protein)
- TMA16 (translation machinery associated 16 homolog)
- TRUB1 (TruB pseudouridine synthase family member 1)
- U2SURP (U2 snRNP associated SURP domain containing)
- UCHL5 (ubiquitin C-terminal hydrolase L5)
- UTP15 (UTP15 small subunit processome component)
- UTP23 (UTP23 small subunit processome component)
- WDHD1 (WD repeat and HMG-box DNA binding protein 1)
- WDR3 (WD repeat domain 3)
- WDR36 (WD repeat domain 36)
- WDR43 (WD repeat domain 43)
- WDR75 (WD repeat domain 75)
- WRN (WRN RecQ like helicase)
- ZC3H15 (zinc finger CCCH-type containing 15)
- ZNF146 (zinc finger protein 146)
- ZNF280C (zinc finger protein 280C)

Gene set: Early-onset seizures-distal limb anomalies-facial dysmorphism-global developmental delay syndrome ORPHA:505237
